major depressive disorder
Drosophila melanogaster, Alliance of Genome Resources disease annotations

A depressive disorder that is characterized by at least two weeks of loss of interest or pleasure in normally enjoyable activities or depressed mood along with additional cognitive or somatic impairments such as appetite or weight changes, sleep difficulties, psychomotor agitation or retardation, fatigue or loss of energy, diminished ability to think or concentrate, feelings of worthlessness or excessive guilt, and suicidality.

Identifier: DOID:1470
Synonyms: involutional depression; involutional melancholia; involutional paraphrenia; involutional paraphrenias; involutional psychoses; involutional psychosis
Parent terms: is a depressive disorder
Child terms with annotated genes: melancholic depression (8)
Evidence codes: IEA electronic annotation

Associated genes (43):
- nAChRalpha4 (nicotinic Acetylcholine Receptor alpha4): marker via orthology, IEA based on CHRNB3 (Hsa)
- krz (kurtz): marker via orthology, IEA based on ARRB1 (Hsa)
- Cam (Calmodulin): marker via orthology, IEA based on CALM2 (Hsa)
- Nrx-IV (Neurexin IV): implicated via orthology, IEA based on CNTNAP2 (Hsa)
- SerT (Serotonin transporter): implicated via orthology, IEA based on SLC6A4 (Hsa)
- atos (atossa): marker via orthology, IEA based on ATOSB (Hsa)
- Dgk (Diacyl glycerol kinase): marker via orthology, IEA based on DGKA (Hsa)
- 5-HT1B (5-hydroxytryptamine (serotonin) receptor 1B): implicated via orthology, IEA based on HTR1B (Hsa)
- REG (Proteasome regulator gamma): marker via orthology, IEA based on PSME1 (Hsa)
- Arr2 (Arrestin 2): marker via orthology, IEA based on ARRB1 (Hsa)
- Crtc (CREB-regulated transcription coactivator): implicated via orthology, IEA based on Crtc1 (Mmu)
- p120ctn (p120 catenin): implicated via orthology, IEA based on CTNND2 (Hsa)
- nAChRalpha1 (nicotinic Acetylcholine Receptor alpha1): marker via orthology, IEA based on CHRNB3 (Hsa)
- nAChRbeta1 (nicotinic Acetylcholine Receptor beta1): marker via orthology, IEA based on CHRNB3 (Hsa)
- CG46385 (uncharacterized protein): marker via orthology, IEA based on TENT5A (Hsa)
- Hsc70-1 (Heat shock protein 70 cognate 1): implicated via orthology, IEA based on HSPA1A (Hsa)
- Trhn (Tryptophan hydroxylase neuronal): implicated via orthology, IEA based on TPH2 (Hsa)
- eIF4B (eukaryotic translation initiation factor 4B): marker via orthology, IEA based on EIF4B (Hsa)
- Syn (Synapsin): marker via orthology, IEA based on SYN1 (Hsa)
- pico (pico): marker via orthology, IEA based on RAPH1 (Hsa)
- mir-184 (mir-184 stem loop): implicated, CEA (mir-184<Δ>) PMID:30716647
- FoxP (Forkhead box P): implicated via orthology, IEA based on FOXP2 (Hsa)
- CAH1 (Carbonic anhydrase 1): implicated via orthology, IEA based on Ca1 (Mmu)
- Pten (Phosphatase and tensin homolog): marker via orthology, IEA based on PTEN (Hsa)
- Cyp18a1 (Cytochrome P450 18a1): implicated via orthology, IEA based on CYP2D6 (Hsa)
- kto (kohtalo): implicated via orthology, IEA based on MED12 (Hsa)
- 5-HT2B (5-hydroxytryptamine (serotonin) receptor 2B): implicated via orthology, IEA based on HTR2A (Hsa); IEA based on Htr2c (Rno)
- nAChRbeta2 (nicotinic Acetylcholine Receptor beta2): marker via orthology, IEA based on CHRNB3 (Hsa)
- Ac3 (Adenylate cyclase 3): implicated via orthology, IEA based on ADCY3 (Hsa), Adcy3 (Mmu) | marker via orthology, IEA based on ADCY3 (Hsa)
- CG32683 (uncharacterized protein): marker via orthology, IEA based on ARRB1 (Hsa)
- mAChR-A (muscarinic Acetylcholine Receptor, A-type): marker via orthology, IEA based on CHRM2 (Hsa)
- conv (convoluted): marker via orthology, IEA based on TLR7 (Hsa)
- sNPF-R (short neuropeptide F receptor): implicated via orthology, IEA based on NPY2R (Hsa)
- Arr1 (Arrestin 1): marker via orthology, IEA based on ARRB1 (Hsa)
- Fkbp59 (FK506-binding protein 59kD): implicated via orthology, IEA based on FKBP5 (Hsa)
- Fas3 (Fasciclin 3): marker via orthology, IEA based on CADM1 (Hsa)
- ChT (Choline transporter): marker via orthology, IEA based on SLC5A7 (Hsa)
- Nos (Nitric oxide synthase): marker via orthology, IEA based on Nos1 (Rno)
- 5-HT1A (5-hydroxytryptamine (serotonin) receptor 1A): implicated via orthology, IEA based on HTR1B (Hsa)
- srp (serpent): marker via orthology, IEA based on GATA1 (Hsa)
- nAChRalpha3 (nicotinic Acetylcholine Receptor alpha3): marker via orthology, IEA based on CHRNB3 (Hsa)
- vn (vein): marker via orthology, IEA based on NRG1 (Hsa)
- GATAd (GATAd): marker via orthology, IEA based on GATA1 (Hsa)

Further genes annotated to more specific terms (7):
- Ac76E (Adenylyl cyclase 76E)
- ACXA (Adenylyl cyclase X A)
- ACXB (Adenylyl cyclase X B)
- ACXC (Adenylyl cyclase X C)
- ACXD (Adenylyl cyclase X D)
- CG32305 (uncharacterized protein)
- Rdl (Resistant to dieldrin)
